Disease: functional gastric disease
Species: Homo sapiens
Database: Alliance of Genome Resources disease annotations
Identifier: DOID:1159
Parent terms: is a stomach disease
Child terms with annotated genes: gastroparesis (1)
Evidence codes: IAGP association of genotype and phenotype; IEA electronic annotation

Associated genes (5):
- CRH (corticotropin releasing hormone): marker via orthology, IEA based on Crh (Rno)
- HTR3A (5-hydroxytryptamine receptor 3A): implicated, IAGP PMID:22014438
- IFNG (interferon gamma): marker via orthology, IEA based on Ifng (Rno)
- IL10 (interleukin 10): implicated, IAGP PMID:28965252
- SLC6A4 (solute carrier family 6 member 4): implicated, IAGP PMID:22014438; IAGP PMID:24720453

Shown not to apply (1):
- IL10 : not implicated, IAGP PMID:28965252

Further genes annotated to more specific terms (1):
- NOS3 (nitric oxide synthase 3)
